GO term: hexokinase-dependent signaling
Species: Arabidopsis thaliana
Database: Gene Ontology annotations
Description: The series of molecular signals mediated by hexose and dependent on the detection of hexokinase.
Identifier: GO:0009747
Synonyms: hexokinase-dependent signalling
Parent terms: is a hexose mediated signaling
Aspect: biological process
Evidence codes: IMP mutant phenotype

Genes annotated directly (1):
- HXK2 (hexokinase 2): acts upstream of or within, IMP PMID:9014361
